GO term: negative regulation of high voltage-gated calcium channel activity
Species: Homo sapiens
Database: Gene Ontology annotations
Description: Any process that stops, prevents or reduces the frequency, rate or extent of high voltage-gated calcium channel activity.
Identifier: GO:1901842
Synonyms: down regulation of high voltage gated calcium channel activity; down regulation of high voltage-dependent calcium channel activity; down regulation of high voltage-gated calcium channel activity; down-regulation of high voltage gated calcium channel activity; down-regulation of high voltage-dependent calcium channel activity; down-regulation of high voltage-gated calcium channel activity
Parent terms: is a negative regulation of voltage-gated calcium channel activity
Aspect: biological process
Evidence codes: IMP mutant phenotype

Genes annotated directly (2):
- CALM1 (calmodulin 1): involved in, IMP PMID:31454269
- CALM3 (calmodulin 3): involved in, IMP PMID:31454269
